Pathway: Nephrin Neph1 signaling in the kidney podocyte
Species: Rattus norvegicus
Database: NCI-Nature Pathway Interaction Database, Enrichment Map gene sets
Note: members projected from human orthologs

Genes (26):
Pik3r1, Pik3cb, Jun, Rac1, Bad, Nck2, Nphs1, Arrb2, Nphs2, Plcg1, Map2k4, Trpc6, Prkcz, Mapk9, Mapk8, Grb2, Pard6a, Kirrel1, F2rl2, Nck1, Prkci, Fyn, Mapk10, Cd2ap, Akt1,
Tjp1
